Organism: Homo sapiens
Source: miEAA, GO Annotations indirect mature

microRNAs (25):
hsa-miR-1-3p, hsa-miR-10b-5p, hsa-miR-1200, hsa-miR-1253, hsa-miR-137-3p, hsa-miR-192-3p, hsa-miR-2355-3p, hsa-miR-26a-5p, hsa-miR-4251, hsa-miR-4289, hsa-miR-4324, hsa-miR-4533, hsa-miR-4681, hsa-miR-4747-5p, hsa-miR-4776-3p, hsa-miR-5189-3p, hsa-miR-5196-5p, hsa-miR-541-5p, hsa-miR-544b, hsa-miR-644a, hsa-miR-664a-3p, hsa-miR-6758-3p, hsa-miR-676-3p, hsa-miR-6770-5p, hsa-miR-940

microRNA set: negative regulation of histone H4 acetylation (GO:0090241)
